Gene list: cardiovascular
Species: Homo sapiens
Database: Harmonizome dataset GAD Gene-Disease Associations
Set type: disease
Association: gene-disease associations curated from genetic association studies
Measurement: genetic association by data aggregation from genome-wide association and other genetic association studies

Genes (37):
CETP, AOPEP, APOA1, LPL, ITGB3, PPARA, ACE, PPARG, TTR, PON1, CYP11B2, FBN1, NOS3, KCNE1, PECAM1, AGTR1, GSTT1, KCNH2, ADRB2, LPA, CYBA, PSMA6, IL6, TPM1, TGFB1,
F12, GNB3, NF1, PTGIS, SLC6A4, MTHFR, APOE, APOA4, PON2, APOB, NPPA, AGT
